positive regulation of CD4-positive, alpha-beta T cell differentiation
Homo sapiens, Gene Ontology annotations

Any process that activates or increases the frequency, rate or extent of CD4-positive, alpha-beta T cell differentiation.

Identifier: GO:0043372
Synonyms: positive regulation of CD4-positive T lymphocyte differentiation; positive regulation of CD4-positive T-cell differentiation; positive regulation of CD4-positive T-lymphocyte differentiation; positive regulation of CD4-positive, alpha beta T cell differentiation; positive regulation of CD4-positive, alpha beta T lymphocyte differentiation; positive regulation of CD4-positive, alpha beta T-cell differentiation
Parent terms: is a regulation of CD4-positive, alpha-beta T cell differentiation; is a positive regulation of alpha-beta T cell differentiation; is a positive regulation of CD4-positive, alpha-beta T cell activation
Regulates: positively regulates CD4-positive, alpha-beta T cell differentiation
Child terms with annotated genes: positive regulation of CD4-positive, CD25-positive, alpha-beta regulatory T cell differentiation (4); positive regulation of T-helper cell differentiation (23)
Aspect: biological process
Evidence codes: IEA electronic annotation; ISS sequence or structural similarity

Genes annotated directly (5):
- ZBTB7B (zinc finger and BTB domain containing 7B): involved in, ISS; IEA
- AP3B1 (adaptor related protein complex 3 subunit beta 1): involved in, IEA
- NCKAP1L (NCK associated protein 1 like): involved in, ISS; IEA
- SOCS1 (suppressor of cytokine signaling 1): involved in, ISS; IEA
- TNFSF4 (TNF superfamily member 4): involved in, ISS

Further genes annotated to more specific terms (26):
ANXA1, BRD2, BRD4, CCL19, CD80, CD86, EP300, FOXP3, GPR65, HLA-DRA, HLA-DRB1, IL12B, IL12RB1, IL18, IL23A, IL23R, KLHL25, MALT1, MIR21, NFKBID, NFKBIZ, NLRP3, OPA1, PRKCZ, RARA,
SOCS5
